JUNB (Homo sapiens): relations recorded in MSigDB transcription factor motif sets

JUNB has its expression controlled by BPTF; CEBPA; E2F1; E4F1; ELF2; ETS1; ETS2; ETV7; FOXA1; FOXD3; FOXF2; FOXL1; FOXN1; FOXO3; GABPA; GABPB2; HMX1; KAT2B; LHX3; MAZ; MEF2A; PAX3; PBX1; POU1F1; SP1.
JUNB has its expression controlled by SP3; SRF; TFCP2; ZBTB14; ZEB1.